chr15 35660831 35661047
Mus musculus, miEAA, miRBase Cluster precursor

microRNAs (2):
- mmu-mir-599
- mmu-mir-875
